# NCIH2087

Organism: Homo sapiens
Source: Harmonizome dataset CCLE Cell Line Gene Expression Profiles
Set type: cell line
Association: gene-cell line associations by differential expression of gene across cell lines
Measurement: gene expression by microarray

High expression (266):
DEFB123, SMPDL3B, TPD52L3, DNAH2, ZNF740, LINC00208, ALG10, YARS2, DAZAP2, TNS2, PDSS1, GALNT6, H2BC1, ACAD10, SPRYD3, SPTB, SLC22A14, PGK2, CCDC85B, DNAJB8, BLOC1S4, RNF167, CTDSP2, SFTPA2, LTA4H,
ACP6, SMG7-AS1, ATP23, TTLL11, HES7, LACTB2, BLID, PPP2R2D, MARCHF9, KIAA0753, RP1, SPATA31H1, SMAGP, BTBD8, METTL1, AKAP6, AGL, FHL5, KRT4, EPHX4, COL19A1, RAB9BP1, MYBPH, FLJ37035, CCNH,
TNR, DUSP13B, CACNG7, ACOXL, LOC285692, WFDC3, SCP2D1, SFTA3, EEF1AKMT3, TSPAN31, UBE2DNL, KCNQ3, ENO1, TAS2R40, MIPOL1, CATSPER1, CLEC4C, C16orf89, TXNDC17, TSFM, LOC100631378, LINC02961, CDK4, B3GNT6, SLCO6A1,
CUL2, FBXL13, WNT8A, ALOX15, LILRA5, AFAP1-AS1, TRBV10-2, ARGLU1-DT, DNAH5, CSN2, IKBKB, ERCC8, STK32A, VSIG1, RSPO4, AVL9, AQP2, CCDC125, GLRX3, MIR9-1HG, TRAV24, ABCB11, ERRFI1, FOXB1, GALE,
AP4S1, NTAQ1, DAP3, OS9, WASHC5, CBLIF, RGS17, NUP88, HOMER1, BRDT, CSTL1, HECW1-IT1, NSMCE2, SPACA3, TRAP1, SLC9A5, GPIHBP1, POLB, SPIC, SLC4A5, ZMAT2, CTC1, PCBD2, KIAA0586, DRG2,
SGSM2, NUBPL, TRMT44, DHRS7B, KRT19P2, TMCO6, PRORP, PP12719, ANKRD19P, TMEM102, SLC34A3, KBTBD3, STBD1, DNM3, SUPT16H, PRMT5, CLDN12, AAMP, TYW3, SLC29A2, OR3A3, RPH3AL, VSTM2L, NKX2-1-AS1, ABHD1,
TNFRSF10C, GPN2, PCGF1, IGIP, BCS1L, KRTAP4-1, CTNS, APOL5, PAX9, PPWD1, HSPA4, SGPP2, CYP27B1, COL28A1, DARS2, KLHL41, ADAMTSL5, RARS1, SCN1A, STK31, DNAJA3, PALS2, RNF212, BSG, C16orf82,
ELOA, MED31, FAM110D, FASTKD4, ATP5PB, PKD1L1, TMEM126B, FER1L4, IDS, ESYT3, C10orf55, TCN1, HMGA2, NUDT13, NPC2, DNTTIP1, MBD3L1, LOC644135, SRMS, NPM1, PLPBP, DCST2, NUDT16L2P, P2RY6, HSD17B1,
METTL21EP, CLEC10A, ABCA4, AVIL, MAB21L3, WNT8B, ATP10A, CAMTA2, RBMY3AP, STYXL1, SH3RF2, ASL, DNTTIP2, CLUH, CEACAM4, RBM12B-AS1, NKX2-1, GCLC, ARL6IP5, FAM20A, LOC100652824, IBSP, C14orf119, MLNR, MNMIP1,
GPR37, CR2, KRTAP5-9, MROH6, LOC728024, GAPDHS, ACOT8, STS, ADAD2, TRIM54, KCNA3, NUP37, TMEM63A, ASPH, RS1, PEBP4, ZPR1, GAL, TMPRSS11E, ATP13A5, CXCR6, LOC100505985, SDR16C5, CHRNB3, PRPF40B,
KRT3, SHMT1, DNMT3L, CHI3L1, PTCD2, MRPL11, DCLRE1A, CLDN7, NOL6, PFN4, SCFD1, KLRC3, IGLV3-10, LOC100506860, G2E3, RAET1E

Low expression (220):
RAB9A, TRAPPC2, TMEM50A, TOPORS, LYZL4, NPLOC4, CDC27, PGRMC2, SLC17A1, ZNF271P, LRGUK, RSPH6A, PTOV1, AMZ2P1, IREB2, R3HCC1, MDS2, NAA80, ZNF446, RAVER1, ZFX, ZNF574, CD200R1, SNRPD2, KLC4,
KCNU1, MOGAT2, IER3IP1, ZNF24, PRR12, SMARCA5, LOC284294, KIAA1328, LSM14A, TIMM29, CASC3, C9, SST, SPMIP10, RETREG3, LRRK2, LOC100505635, TP53INP2, LOC100130264, ZNF189, TYK2, API5, ZNF766, PIK3C2G, OPALIN,
ERF, DCAF10, VPS4B, NUP62, CNMD, OPA3, CCDC117, GABRP, APPBP2, RAP2C, CLNK, PSAPL1, CARM1, DNAH7, ZBTB5, CASP3, CSNK1A1P1, INPP5E, NOSIP, EPB42, NR5A1, AP2A1, LOC400794, UBE2L3, GCSAM,
TRAPPC8, ERCC1, MSX2, HNRNPUL1, KCNK2, ILF3, KCNA5, EDIL3, PPM1M, DMAC2, KANSL1-AS1, CFAP92, ELF5, DOLPP1, B4GALNT2, HELZ, FLJ32955, LY6G5C, ARMH1, TM2D3, BFAR, SOX11, BRD10, SUMO4, CNBD2,
LRRC10B, NDUFA1, RFPL2, COL16A1, SLAMF8, SLC9C2, GABRA4, RCAN2, MED13, ZNF580, FCN1, CYP2E1, UFM1, RTF1, CORO2B, RPS19, MB21D2, ANKRD45, PAMR1, TECRL, ATXN7L1, IGSF11, DMPK, TREX1, CATSPERB,
SP2, SNHG9, HDAC10, HTR1B, ZNF836, TEX55, ELOF1, CYTH2, MGC2889, ADGRG3, ABHD13, CDC14C, WDR48, ZBTB6, SLC52A1, HSPA5, TTC33, VIL1, DDX5, XRCC1, MYOM1, LOC727924, SLC25A51, YTHDF1, SLC6A18,
MARK4, NAP1L1, MRAP2, IFNL2, CPNE1, LOC285740, QRSL1, NLGN4X, FXYD7, GPR84, ZKSCAN8, KRT5, HMG20A, HDGFL2, URI1, FSCN2, TAOK1, TLK2, ARK2N, TSC1, UBR3, GABRA3, FANCC, NAA60, MEX3C,
KLHL15, ST18, CDC37L1, SLC22A13, PFDN4, UBE2A, TAF9B, TIMM10B, GAL3ST2, SYPL2, GPR161, RIMBP2, KCTD17, HTR6, SENP6, LOC100505782, LRRC73, FRMD8P1, TEPSIN, SMAD2, IDI2, AKAP7, RPS11, DPM1, KRT34,
HES5, MTA2, CIZ1, SRP9, BRAP, CRKL, LOC646214, SNX11, PRKAR1A, ADAMTS2, FES, FOXF1, PRSS35, TUB, DENND6A, TSTD2, AKR1A1, RANBP10, ITGAD, C22orf39
